Cell type: T4_t5b, c, d, Brain
Species: Drosophila melanogaster
Database: singleCellBase
Papers: A combinatorial code of transcription factors specifies subtypes of visual motion-sensing neurons in Drosophila
Tissue: Brain

Markers, PMID 32238425 (1):
- beat-IV (beaten path IV)
